Gene list: EGR1-19374776-THP-1-human
Species: Homo sapiens
Database: Harmonizome dataset ChEA Transcription Factor Binding Site Profiles
Study: PMID:19374776
Set type: transcription factor binding site profile
Association: gene-transcription factor binding site profile associations from low-throughput or high-throughput transcription factor functional studies
Measurement: association by data aggregation

Genes (68):
SMAD3 L3MBTL1 RAD51 PER2 SMPD1 MAP3K8 KMT2D TCERG1 KMT2E BRCA1 VAV1 CBL YWHAH FAS GADD45B MYADM GRB2 KITLG PLSCR1 HHEX RBM15 ABL1 ETV5 SARNP HBP1
HMMR MRTFA FKBP5 AFF1 EGR1 SOD1 PRKDC SSX2IP SP1 CAMLG GABPA MAP2K2 BAALC AKT1 CALR ATF4 DDX10 NPM1 IKBKG CDK4 DMTF1 MYD88 MLLT11 SHC1 MAPK1
TPT1 FUT1 DAPK1 HDAC2 HAX1 STAT3 PLAUR AHI1 TNF JUN CDK6 SMARCB1 AMER1 HDAC1 ZFP36 PIK3R3 PLEKHG2 PCM1
